ADGRE2 (Homo sapiens): relations recorded in curated interaction databases

ADGRE2 interacts with ADGRE5 (BioGRID) [PMID 28514442, 33961781]; AQP6 (IntAct/BioGRID) [PMID 32296183]; BIK (IntAct/BioGRID) [PMID 32296183]; CCDC107 (IntAct/BioGRID) [PMID 32296183]; CD27 (BioGRID) [PMID 33961781]; CD55 (IntAct) [PMID 11297558]; CREB3L1 (IntAct/BioGRID) [PMID 32296183]; ELOVL4 (IntAct/BioGRID) [PMID 32296183]; ELOVL7 (IntAct/BioGRID) [PMID 32296183]; FAM209A (IntAct/BioGRID) [PMID 32296183]; FCER1G (BioGRID) [PMID 32296183]; GPRC5B (BioGRID) [PMID 33961781]; HSD17B13 (IntAct/BioGRID) [PMID 32296183]; KIR2DL3 (IntAct/BioGRID) [PMID 32296183]; LMNA (BioGRID) [PMID 24623722]; LPAR1 (BioGRID) [PMID 33961781]; MARCHF6 (IntAct/BioGRID) [PMID 32296183]; MFSD5 (IntAct/BioGRID) [PMID 32296183]; MMGT1 (IntAct/BioGRID) [PMID 32296183]; MTERF3 (IntAct/BioGRID) [PMID 32296183]; SAR1A (IntAct/BioGRID) [PMID 32296183]; SLC7A14 (IntAct/BioGRID) [PMID 32296183]; TGOLN2 (BioGRID) [PMID 35696571]; TLCD4 (IntAct/BioGRID) [PMID 32296183]; TMEM80 (IntAct/BioGRID) [PMID 32296183].
ADGRE2 interacts with TMPRSS11B (BioGRID) [PMID 33961781]; TNFSF8 (BioGRID) [PMID 33961781]; TSPAN15 (BioGRID) [PMID 33961781].